Structure: posterior fused midgut primordium
Species: Drosophila melanogaster
Database: Alliance of Genome Resources curated wild-type expression
Description: The posterior half of the fused midgut primordium. Precursor of the embryonic/larval posterior midgut.
Identifier: FBbt:00007646
Parent terms: is a embryonic/larval midgut primordium; is a posterior endoderm derivative; part of fused midgut primordium

Genes expressed here (1):
- alpha4GT1 (alpha1,4-galactosyltransferase 1): (embryonic stage 14, RNA in situ) PMID:19252929
